microRNA set: Smek2
Species: Mus musculus
Database: miEAA, miRTarBase mature

microRNAs (1):
- mmu-miR-297a-5p
